# congenital disorder of glycosylation type IIn

Organism: Xenopus laevis
Source: Alliance of Genome Resources disease annotations
Evidence codes: IEA electronic annotation

A congenital disorder of glycosylation type II that has material basis in an autosomal recessive mutation of the SLC39A8 gene on chromosome 4q24.

Associated genes (2):
- slc39a8.L (solute carrier family 39 (zinc transporter), member 8 L homeolog): implicated via orthology, IEA based on SLC39A8 (Hsa)
- slc39a8.S (solute carrier family 39 (zinc transporter), member 8 S homeolog): implicated via orthology, IEA based on SLC39A8 (Hsa)

Identifier: DOID:0070266
Synonyms: carbohydrate deficient glycoprotein syndrome type IIn; CDG2N; CDG IIn; CDGIIn; CDG syndrome type IIn; congenital disorder of glycosylation type 2N
Parent terms: is a congenital disorder of glycosylation type II; is a autosomal recessive disease
